GO term: positive regulation of gene expression (part 1 of 2)
Species: Mus musculus
Database: Gene Ontology annotations
Description: Any process that increases the frequency, rate or extent of gene expression. Gene expression is the process in which a gene's coding sequence is converted into a mature gene product (protein or RNA).
Identifier: GO:0010628
Parent terms: is a regulation of gene expression; is a positive regulation of macromolecule biosynthetic process
Regulates: positively regulates gene expression
Child terms with annotated genes: positive regulation of cytokine production (587); positive regulation of production of molecular mediator of immune response (132); negative regulation of heterochromatin formation (11); positive regulation of RNA splicing (49); positive regulation of translation (174); negative regulation of post-transcriptional gene silencing (20); negative regulation of gene silencing by regulatory ncRNA (23); positive regulation of oxytocin production (1); zygotic genome activation (1); positive regulation of gene expression, epigenetic (59); negative regulation of mRNA catabolic process (84); positive regulation of protein maturation (31); positive regulation of miRNA processing (5); positive regulation of 3'-UTR-mediated mRNA stabilization (7)
Aspect: biological process
Further genes annotated only to more specific terms: 821
Evidence codes: IBA biological aspect of ancestor; IDA direct assay; IEA electronic annotation; IEP expression pattern; IGI genetic interaction; IMP mutant phenotype; ISO sequence orthology; ISS sequence or structural similarity; TAS traceable author statement

Genes annotated directly (300):
- 4931414P19Rik (RIKEN cDNA 4931414P19 gene): acts upstream of or within, IMP (occurs in thyroid gland; has input Tpo) PMID:28230092
- Acta1: involved in, ISS (has input UniProtKB:E1C3A6)
- Acta2: involved in, ISS (has input UniProtKB:E1C3A6)
- Actc1: involved in, ISS (has input UniProtKB:E1C3A6)
- Actg2: involved in, ISS (has input UniProtKB:E1C3A6)
- Acvr1b: acts upstream of or within, IMP PMID:23152446
- Adam2: acts upstream of or within, IMP PMID:19129510
- Adam3: acts upstream of or within, IMP PMID:19129510
- Adcyap1: acts upstream of or within, IDA PMID:23913443
- Ago1: acts upstream of or within, IMP PMID:22053081 | involved in, IMP (has input Rela; occurs in nucleus; part of cellular response to virus; occurs in cardiac muscle cell) PMID:26764146
- Ago2 (argonaute RISC catalytic subunit 2): acts upstream of or within, IMP PMID:22053081
- Ago3: involved in, IMP (has input Rela; occurs in nucleus; part of cellular response to virus; occurs in cardiac muscle cell) PMID:26764146
- Agt: acts upstream of or within, IDA (has input Il6) PMID:19404405; IDA (has input Ccl2) PMID:19404405
- Ahi1: acts upstream of or within, IMP (has input Gnat1) PMID:20592197; IMP (has input Rab8a) PMID:20592197; IMP (has input Rom1) PMID:20592197
- Akt1 (Akt serine/threonine kinase 1): involved in, IMP (has input Stub1; occurs in brain) PMID:18292230; IEA; ISO
- Aldh1a2: acts upstream of or within, IMP (has input Bmp7) PMID:20034106; IMP (has input Fgf18) PMID:20034106; IMP (has input Hmgn1) PMID:20034106; IMP (has input Mmp11) PMID:20034106; 1 more
- Ank2: involved in, IMP (occurs in cardiac muscle cell) PMID:17242276; IMP (occurs in sinoatrial node) PMID:18832177; ISO
- Apob: acts upstream of or within, IMP PMID:22897442
- Arrb2: involved in, IDA (occurs in primitive cardiac myocyte; has input Myh6; part of cardiac muscle cell differentiation; occurs in primitive cardiac myocyte; has input Tnnt2) PMID:24974728
- Arx: acts upstream of or within, IMP PMID:23246292
- Atf3 (activating transcription factor 3): involved in, IMP (part of response to endoplasmic reticulum stress; has input Ppp1r15a; part of cellular response to amino acid starvation; has input Ppp1r15a; part of cellular response to amino acid starvation) PMID:14729979
- Atf4: acts upstream of or within, IMP (occurs in aorta; has input Slc20a1; has input Slc20a2) PMID:27812542; IMP (occurs in aorta; has input Slc20a1) PMID:27812542 | involved in, IMP (has input Atf3; part of response to endoplasmic reticulum stress; has input Ddit3; part of response to endoplasmic reticulum stress; has input Atf3) PMID:14729979; IEA; ISO
- Atmin: acts upstream of or within, IDA (has input Dynll1) PMID:25294941
- Avpr2: involved in, ISS; ISO; IEA
- Blnk: involved in, IMP (has input Laptm5) PMID:22949502
- Bmp10: acts upstream of or within, IDA PMID:22783020
- Bmp2: acts upstream of, IMP (occurs in atrioventricular canal; has input Tbx2; occurs in atrioventricular canal; has input UniProtKB:P20067; occurs in atrioventricular canal) PMID:16730346; IDA (has input Apoe; occurs in smooth muscle cell of the pulmonary artery; part of cellular response to BMP stimulus) PMID:18382765; ISO | acts upstream of or within, IDA PMID:21624478 | involved in, IEA; ISO
- Bmp4: acts upstream of or within, IMP PMID:18622394 | involved in, IDA PMID:19001364; IEA; ISO
- Braf: acts upstream of or within, IGI with Ngf PMID:24733831 | involved in, IEA; ISO
- Brdt: acts upstream of or within positive effect, IMP (happens during meiotic cell cycle) PMID:22922464
- Calr: involved in, IMP PMID:15998798
- Casr: acts upstream of or within, IDA PMID:18794335
- Cav1: involved in, IMP (has input Gja1; occurs in heart left ventricle; occurs in cardiac muscle cell) PMID:25017399
- Ccl2: involved in, IMP (part of chemokine (C-C motif) ligand 2 signaling pathway; occurs in artery; has input Mmp2; part of chemokine (C-C motif) ligand 2 signaling pathway; occurs in artery) PMID:19164781; IMP (has input Itgax; has input Csf1) PMID:30687013
- Cd36: involved in, IMP (occurs in macrophage; positively regulates leukocyte activation involved in inflammatory response; part of cellular response to low-density lipoprotein particle stimulus; has input Cxcl1; occurs in macrophage) PMID:20037584
- Cd44: acts upstream of or within, IGI with Fgf8 (has input Lhx6) PMID:9847236; IGI with Fgf8 (has input Ldb2) PMID:9847236
- Cdk1: acts upstream of, ISO | involved in, ISO; IEA
- Cdk6: acts upstream of or within, IDA PMID:21508411
- Cdkn2a: acts upstream of or within positive effect, IMP (has input Xpc) PMID:19644500 | involved in, ISO
- Cebpa: involved in, IMP PMID:16445384
- Cebpe: acts upstream of or within, IDA (has input Retnlg) PMID:15064728
- Celf1: acts upstream of or within, ISO
- Cited1: involved in, IDA PMID:11434569
- Cited2: involved in, ISS; ISO; IEA
- Cldn5: involved in, IMP (has input Cldn15; occurs in brain microvascular endothelial cell) PMID:30734065; IEA; ISO
- Cngb1: acts upstream of, IMP (occurs in olfactory epithelial cell; has input Omp; part of olfactory nerve maturation) PMID:28053034
- Cnn2: acts upstream of or within, IMP (has input Tpm3) PMID:18617524; IMP (has input Tpm4) PMID:18617524
- Cntf: acts upstream of or within, ISO PMID:24129709
- Cntn1: acts upstream of or within, IMP (positively regulates gene expression; has input Scn10a) PMID:16029194; IMP (positively regulates gene expression; has input Scn11a) PMID:16029194
- Crebbp: acts upstream of or within, IGI with Ep300 PMID:22523253
- Csf1: involved in, IDA (has input Itgax; has input Ccl2) PMID:30687013; IEA; ISO
- Ctcf: involved in, IMP PMID:18614575; IEA; ISO
- Ctnnb1: acts upstream of or within, IMP PMID:18231602; IMP PMID:19690384
- Cux2: involved in, IMP (occurs in cortical layer II; has input Dlg4; has input Grin2b; has input Actb; occurs in cortical layer III) PMID:20510857
- Cyp26b1 (cytochrome P450, family 26, subfamily b, polypeptide 1): involved in, IMP PMID:18816858
- Cyp3a13: acts upstream of or within, IMP PMID:18794335
- Dicer1 (dicer 1, ribonuclease type III): acts upstream of or within, IMP (positively regulates gene expression; has input Gli1) PMID:16682203; IMP (positively regulates gene expression; has input Krt15) PMID:16682203; IMP (positively regulates gene expression; has input Notch1) PMID:16682203; IMP (positively regulates gene expression; has input Shh) PMID:16682203; 2 more | involved in, IMP (has input Ccnb1) PMID:22053081
- Dkk1: involved in, IDA (occurs in temporal cortex; has input Egr1; occurs in temporal cortex; has input Fos; occurs in temporal cortex) PMID:23164821; IEA; ISO
- Dll1: acts upstream of, ISO | acts upstream of or within, IMP PMID:11076679
- Dll4: acts upstream of, ISO | involved in, IEA; ISO
- Dlx5: acts upstream of or within, IMP PMID:25937343
- Drosha: involved in, IMP (has input Ccnb1) PMID:22053081
- Dtnbp1: involved in, IDA PMID:20921223
- Eda: acts upstream of or within, IDA PMID:18508042
- Edar: acts upstream of or within, IDA PMID:18508042
- Eif2ak3: involved in, IMP (part of response to endoplasmic reticulum stress; has input Atf4) PMID:14729979; ISO
- Eif2ak4: involved in, IMP (part of cellular response to amino acid starvation; has input Atf3; part of cellular response to amino acid starvation; has input Ddit3) PMID:14729979
- Emilin1: involved in, IMP (occurs in aortic valve leaflet; part of aortic valve morphogenesis; has input Col18a1; negatively regulates angiogenesis) PMID:25056700; IMP (occurs in aortic valve leaflet; part of aortic valve morphogenesis; has input Fbln5; negatively regulates angiogenesis) PMID:25056700; IMP (occurs in aortic valve leaflet; part of aortic valve morphogenesis; has input Cnmd; negatively regulates angiogenesis) PMID:25056700; IMP (occurs in aortic valve leaflet; part of aortic valve morphogenesis; part of positive regulation of extracellular matrix assembly; has input Eln) PMID:25056700
- Ep300: acts upstream of or within, IGI with Crebbp PMID:22523253 | involved in, ISO
- Ephx2: involved in, IDA (has input Hmgcr) PMID:18974052; IEA; ISO
- Erbb2: acts upstream of or within, IMP PMID:24364879
- Erbb3: acts upstream of or within, IMP PMID:24364879
- Etv2: acts upstream of or within, IDA (has input Kdr) PMID:18462699; IMP (has input Kdr) PMID:18462699
- Etv4: involved in, IDA (has input Scx; occurs in sclerotome; occurs in dermomyotome) PMID:15253939
- F3: acts upstream of or within, ISO
- Fev: acts upstream of or within, IMP PMID:20818386
- Fgf2: acts upstream of or within, IDA (has input Pax9) PMID:9244299
- Fgf4: acts upstream of or within, IDA (has input Pax9) PMID:9244299
- Fgf8: acts upstream of or within, IMP (has input Nodal) PMID:10411502; IDA (has input Pax9) PMID:9244299; IDA (has input Lhx6) PMID:9847236; IDA (has input Ldb2) PMID:9847236; 2 more
- Fgf9: acts upstream of or within, IDA (has input Lhx6) PMID:9847236; IDA (has input Ldb2) PMID:9847236 | involved in, ISO
- Fgfr2: acts upstream of or within, IMP PMID:21492869
- Foxc1: involved in, IDA PMID:24590069
- Foxd1: involved in, IMP PMID:15634693
- Foxp3: acts upstream of or within, IDA PMID:20706986; IDA PMID:24501220
- Fshb: acts upstream of or within, IDA PMID:23242526
- Gata3: acts upstream of or within, IGI with Kdm5b PMID:24802759
- Gata4: involved in, IDA (has input Ccnd1) PMID:23558708; TAS (has input Hand2) PMID:27783597
- Gata5: involved in, IMP (has input Nrg1; occurs in heart; part of aortic valve morphogenesis) PMID:21633169; IMP (has input Bmp4; occurs in heart; part of aortic valve morphogenesis) PMID:21633169; IMP (has input Ephb4; occurs in heart; part of aortic valve morphogenesis) PMID:21633169; IMP (has input Cdh5; occurs in heart; part of aortic valve morphogenesis) PMID:21633169; 7 more
- Gcgr: acts upstream of or within, IMP (has input Mfsd2a; occurs in liver; part of cellular response to starvation) PMID:23209793
- Gdf2: acts upstream of or within, IDA PMID:22783020 | involved in, IEA
- Gdf7: involved in, IDA PMID:21412429
- Gja1: acts upstream of, ISO | acts upstream of or within, IMP (has input Bmp2) PMID:19439426; IMP (has input Shh) PMID:19439426
- Gper1: involved in, ISS; ISO; IEA
- Grhl3: acts upstream of or within, IMP (has input Upk2) PMID:19494835
- Gsk3a: involved in, IGI with Gsk3b (has input Nr3c1) PMID:20371704
- Gsk3b: acts upstream of, ISO | involved in, IGI with Gsk3a (has input Nr3c1) PMID:20371704; IMP (occurs in primitive cardiac myocyte; has input Myh6; part of cardiac muscle cell differentiation; occurs in primitive cardiac myocyte; has input Tnnt2) PMID:24974728
- Hfe: involved in, IMP (has input Bmpr1a) PMID:24904118
- Hinfp (histone H4 transcription factor): involved in, IMP PMID:19590016; IEA; ISO
- Hmga2: involved in, IMP PMID:15225648; ISO
- Hmgb2: involved in, IDA PMID:23495099
- Hnf1b: acts upstream of or within, IMP PMID:20040500
- Hpn (hepsin): involved in, IMP (has input Mbp; has input Mpz; has input Kcnma1) PMID:17620368; IEA
- Hras: acts upstream of or within, IDA (has input Gata3) PMID:21357543
- Hsf1: involved in, IMP PMID:26251235; ISO
- Id1: involved in, IDA PMID:17681138; IGI with Id3 (has input Hes1) PMID:17681138; ISO
- Id2 (inhibitor of DNA binding 2): acts upstream of or within, IMP PMID:23264561 | involved in, IEP (has input UniProtKB:O57337) PMID:17681138; IMP PMID:18474814
- Id3: involved in, IDA PMID:17681138; IGI with UniProtKB:P20067 (has input Hes1) PMID:17681138
- Id4: acts upstream of or within, IMP PMID:23786676
- Ifng: acts upstream of or within, ISO | involved in, IDA (occurs in bone marrow macrophage; has input Pfkfb3; occurs in microglial cell; has input Pfkfb3) PMID:29061364; ISO
- Ifngr1 (interferon gamma receptor 1): involved in, IGI with UniProtKB:P05067 (occurs in cerebral cortex; has input Bace1) PMID:17255335
- Ikbkg: involved in, IGI with UniProtKB:O60260 (has input Opa1; occurs in primary neuron (sensu Teleostei)) PMID:23453807
- Ikzf1 (IKAROS family zinc finger 1): acts upstream of or within, IMP PMID:21245044
- Il18: acts upstream of or within, IDA (has input Ifng) PMID:19666510
- Il1b: acts upstream of, ISO | acts upstream of or within, IDA (has input Il17a) PMID:19666510 | involved in, ISO; IEA
- Il2rg: acts upstream of or within, IMP (positively regulates gene expression; has input Trbv13-2) PMID:18958875
- Il33: acts upstream of or within, IDA (positively regulates gene expression; has input Gata3) PMID:19666510; IDA (positively regulates gene expression; has input Il13) PMID:19666510; IDA (has input Tnf; part of positive regulation of tumor necrosis factor production; causally upstream of positive regulation of tumor necrosis factor production; occurs in bone marrow macrophage) PMID:26936882; IDA (has input Il6; part of positive regulation of interleukin-6 production; causally upstream of positive regulation of interleukin-6 production; occurs in bone marrow macrophage) PMID:26936882; 3 more
- Il34: involved in, IDA (has input Itgax; has input Ccl2) PMID:30687013
- Il4: involved in, IDA (occurs in microglial cell; has input Mrc1; occurs in microglial cell; has input Arg1) PMID:29061364; ISO; IEA
- Il6: acts upstream of or within, IGI with Il1 PMID:7959007; IGI with Lif PMID:7959007; ISO | involved in, ISO
- Il7: acts upstream of or within, IDA PMID:16797412
- Il7r: acts upstream of or within, IMP (positively regulates gene expression; has input Trbv13-2) PMID:18958875
- Iqgap3: acts upstream of or within, IMP (positively regulates gene expression; has input Ccnd1) PMID:18604197
- Itgax: involved in, IDA (has input Igf1) PMID:28963396; IEA; ISO
- Itgb3: involved in, IMP (occurs in ameloblast; has input Odam) PMID:25911094
- Kdm2a: acts upstream of or within, IMP PMID:25463925
- Kdm5b: acts upstream of or within, IGI with Gata3 PMID:24802759
- Kdm6a: acts upstream of or within, IMP PMID:23658530
- Kit: acts upstream of or within, IMP PMID:18308723
- Klf1: involved in, IMP (part of erythrocyte differentiation) PMID:22835905
- Kpna7: acts upstream of or within, IMP (occurs in 2-cell stage embryo; has input Piwil2) PMID:20699224; IMP (occurs in 2-cell stage embryo; has input Dppa2) PMID:20699224; IMP (occurs in 2-cell stage embryo; has input Dppa4) PMID:20699224
- Kras: acts upstream of or within, IMP PMID:22577135 | involved in, ISO
- Lck (lck proto-oncogene, Src family tyrosine kinase): acts upstream of or within, IDA (has input Gata3) PMID:21357543
- Ldlr (low density lipoprotein receptor): involved in, IGI with RNAcentral:URS0000329B12_10090 (has input Icam1; occurs in aorta) PMID:24255059; IGI with Stat3 (has input RNAcentral:URS0000329B12_10090; occurs in arch of aorta) PMID:24255059; IMP (has input Socs5; occurs in arch of aorta) PMID:24255059
- Lgals9: involved in, IBA
- Lif: acts upstream of or within, IGI with Il1 PMID:7959007; IGI with Il6 PMID:7959007
- Lmna: acts upstream of or within, IMP PMID:22886301
- Lncpnky: involved in, IGI with Ptbp1 (has input Ptbp2) PMID:25800779; IMP (has input Ptbp2) PMID:25800779
- Lpar5: acts upstream of or within, IMP PMID:22461625
- Lrrc32 (leucine rich repeat containing 32): acts upstream of or within, IDA PMID:18628982
- Maf: acts upstream of or within, IDA (has input Il4) PMID:21460847
- Mafg: involved in, IGI with Nfe2l2 (has input Ddit3) PMID:14978030
- Mapk14: acts upstream of or within, IMP PMID:22897442 | involved in, ISO
- Med23: acts upstream of or within, IMP PMID:25054639 | involved in, IBA
- Med26: involved in, IBA
- Mef2a: involved in, IDA PMID:29606596
- Mef2c: involved in, IMP PMID:16680724; IDA PMID:18579729; IMP PMID:21652706; ISO
- Men1: acts upstream of or within, IDA PMID:14992727; IMP (has input Cdkn1b) PMID:16195383; IMP (has input Cdkn2c) PMID:16195383; IMP (occurs in myeloid cell; has input Hoxa9) PMID:16415155; 2 more
- Mir125b-1: acts upstream of or within, IDA (has input Smtn) PMID:21993888
- Mir125b-2: acts upstream of or within, IDA (has input Smtn) PMID:21993888
- Mir133a-1: acts upstream of or within, IGI with Mir133a-2 PMID:22000014; IGI with Mir133b PMID:22000014
- Mir133b: acts upstream of or within, IGI with Mir133a-1 PMID:22000014; IGI with Mir133a-2 PMID:22000014
- Mir135a-2: acts upstream of or within, IGI with Mir133a-1 PMID:22000014; IGI with Mir133b PMID:22000014
- Mir18: acts upstream of or within, IDA (occurs in totipotent stem cell; positively regulates gene expression; has input Mesp1) PMID:23152446; IDA (occurs in totipotent stem cell; positively regulates gene expression; has input Kdr) PMID:23152446; IDA (occurs in totipotent stem cell; positively regulates gene expression; has input Snai1) PMID:23152446; IDA (occurs in totipotent stem cell; positively regulates gene expression; has input Cdh11) PMID:23152446; 3 more
- Mir184: acts upstream of or within, ISO PMID:22367714
- Mir23a: acts upstream of or within, IDA (has input Sgms1os1) PMID:24101522
- Mir301: acts upstream of or within, IMP PMID:22517757
- Mir3960 (microRNA 3960): acts upstream of or within, IMP (occurs in stromal cell; has input Runx2) PMID:21324897
- Mir452: acts upstream of or within, IMP PMID:21098571
- Mir505 (microRNA 505): acts upstream of or within, IMP (has input Vegfa) PMID:31544253
- Mir744: acts upstream of or within, IDA PMID:22053081; IMP PMID:22053081
- Mir98: acts upstream of or within, IDA PMID:21609717
- Mirlet7a-1: acts upstream of or within, IGI with Mirlet7a-2 (occurs in embryonic stem cell; positively regulates gene expression; has input Mesp1) PMID:23152446; IGI with Mirlet7a-2 (occurs in embryonic stem cell; positively regulates gene expression; has input Kdr) PMID:23152446; IGI with Mirlet7a-2 (occurs in embryonic stem cell; positively regulates gene expression; has input Snai1) PMID:23152446; IGI with Mirlet7a-2 (occurs in embryonic stem cell; positively regulates gene expression; has input Cdh11) PMID:23152446
- Mirlet7a-2: acts upstream of or within, IGI with Mirlet7a-1 (occurs in embryonic stem cell; positively regulates gene expression; has input Mesp1) PMID:23152446; IGI with Mirlet7a-1 (occurs in embryonic stem cell; positively regulates gene expression; has input Kdr) PMID:23152446; IGI with Mirlet7a-1 (occurs in embryonic stem cell; positively regulates gene expression; has input Snai1) PMID:23152446; IGI with Mirlet7a-1 (occurs in embryonic stem cell; positively regulates gene expression; has input Cdh11) PMID:23152446
- Mkx: acts upstream of or within, IMP PMID:20696843
- Mmp12: involved in, IMP PMID:24784232
- Mpl: acts upstream of or within, IMP PMID:20711984
- Mst1: acts upstream of or within, IMP PMID:25049204
- Mup1 (major urinary protein 1): involved in, IDA PMID:19336396
- Mustn1: acts upstream of or within, IDA PMID:19410023; IMP PMID:19410023
- Myd88: involved in, IGI with UniProtKB:P05067-PRO_0000000092 (occurs in microglial cell; has input Il1b; part of cellular response to amyloid-beta) PMID:20037584; IMP (occurs in macrophage; positively regulates leukocyte activation involved in inflammatory response; part of cellular response to low-density lipoprotein particle stimulus; has input Il1b) PMID:20037584; IMP (occurs in macrophage; positively regulates leukocyte activation involved in inflammatory response; part of cellular response to low-density lipoprotein particle stimulus; has input Cxcl1; occurs in macrophage) PMID:20037584
- Myocd: involved in, IDA (has input RNAcentral:URS000075D2D5_10090; occurs in carotid artery segment) PMID:23825366; IDA (has input UniProtKB:Q6PDN3) PMID:24252873
- Myt1: acts upstream of or within, IMP PMID:17928203
- Ncoa3: acts upstream of or within, IMP PMID:22977234
- Nfat5: acts upstream of or within, IDA (has input Gata3) PMID:21357543
- Nfatc1: acts upstream of or within, IDA (has input Siglec15) PMID:22451653
- Nfatc2: involved in, IMP PMID:19752193
- Nfe2l2 (nuclear factor, erythroid derived 2, like 2): involved in, IGI with Mafg (has input Ddit3) PMID:14978030; ISO; IEA
- Nfil3: acts upstream of or within, IDA (has input Il10) PMID:21460847; IDA (has input Il13) PMID:21460847; IMP (has input Il10) PMID:21460847; IMP (has input Il13) PMID:21460847
- Ngf: acts upstream of or within, IGI with Braf PMID:24733831 | involved in, IGI with UniProtKB:A0A0G2K5M1, UniProtKB:Q01714 (has input Cdkn1a) PMID:10362258; IEA; ISO
- Nkx2-2: acts upstream of or within, IDA PMID:24101522
- Nkx2-5: involved in, IDA PMID:9857019
- Nog (noggin): involved in, IMP (has input Cdkn1c; occurs in myocardium trabecular layer; occurs in myocardial compact layer) PMID:17218603
- Nos3: acts upstream of positive effect, IGI with Notch1 (occurs in aortic valve; has input Sox9) PMID:23583836; IMP (occurs in aortic valve; has input Hey1) PMID:23583836
- Notch1: involved in, IGI with Nos3 (occurs in aortic valve; has input Sox9) PMID:23583836; ISO; IEA
- Nr1i2 (nuclear receptor subfamily 1, group I, member 2): acts upstream of or within, IMP PMID:18794335
- Nr2e3: acts upstream of or within, IGI with Nrl (has input Rho) PMID:15689355; IGI with Crx (has input Rho) PMID:15689355
- Nrg1: acts upstream of or within, IDA PMID:24364879
- Nrl: acts upstream of or within, IMP (has input Rho) PMID:11694879; IDA (has input Rho) PMID:15689355; IGI with Crx (has input Rho) PMID:15689355
- Ntrk2: involved in, IMP PMID:12367511
- Osr1: involved in, IMP PMID:16790474
- Osr2: involved in, IMP PMID:19389375; IMP PMID:17547533
- Ovol2: involved in, IDA (has input Smad7) PMID:28455959
- Park7: involved in, IMP (has input Txn1) PMID:22492997
- Pawr: involved in, IMP (has input Cdh1; occurs in fibroblast of cardiac tissue) PMID:25472717
- Pax6: involved in, IMP PMID:20592023; ISO; IEA
- Pdcl3: involved in, IMP PMID:26059764; IBA; IEA; ISO
- Pde2a (phosphodiesterase 2A, cGMP-stimulated): involved in, IMP (has input Nos2) PMID:21571906; IBA
- Pdgfb: involved in, IDA (occurs in smooth muscle cell of the pulmonary artery; part of cellular response to platelet-derived growth factor stimulus; has input Hdac1; occurs in smooth muscle cell of the pulmonary artery; part of cellular response to platelet-derived growth factor stimulus) PMID:28867608; IDA (occurs in smooth muscle cell of the pulmonary artery; has input Pparg; part of cellular response to platelet-derived growth factor stimulus) PMID:28867608; ISO
